Organism: Mus musculus
Source: Gene Ontology annotations
Aspect: biological process
Evidence codes: IDA direct assay; IEA electronic annotation; IMP mutant phenotype; ISO sequence orthology; ISS sequence or structural similarity

Genes annotated directly (5):
- Pla2g5 (phospholipase A2, group V): involved in, ISO
- Lpcat2 (lysophosphatidylcholine acyltransferase 2): involved in, IDA PMID:17182612
- Pla2g4a (phospholipase A2, group IVA (cytosolic, calcium-dependent)): involved in, IMP PMID:9403692
- Chpt1 (choline phosphotransferase 1): involved in, ISS; ISO
- Pla2g4c (phospholipase A2, group IVC (cytosolic, calcium-independent)): involved in, ISS; IEA; ISO

GO term: platelet activating factor biosynthetic process
The chemical reactions and pathways resulting in the formation of platelet activating factor, 1-O-alkyl-2-acetyl-sn-glycerol 3-phosphocholine, where alkyl = hexadecyl or octadecyl. Platelet activating factor is an inflammatory mediator released from a variety of cells in response to various stimuli.
Identifier: GO:0006663
Synonyms: PAF biosynthesis; PAF biosynthetic process; platelet activating factor anabolism; platelet activating factor biosynthesis; platelet activating factor formation; platelet activating factor synthesis
Parent terms: is a ether lipid biosynthetic process; is a platelet activating factor metabolic process; is a glycerophospholipid biosynthetic process
